Gene list: purine metabolism
Species: Homo sapiens
Database: Harmonizome dataset KEGG Pathways
Description: The chemical reactions and pathways involving one of a family of organic molecules consisting of a purine base covalently bonded to a sugar ribose (a ribonucleoside) or deoxyribose (a deoxyribonucleoside). (Gene Ontology, GO_0042278)
Link: http://www.genome.jp/kegg/pathway/hsa/hsa00230.html
Set type: pathway
Association: protein-pathway associations from curated pathways
Measurement: association by literature curation

Genes (139):
POLR2I, PDE4A, ENTPD6, GUCY2D, PDE5A, POLE, GMPR2, PAPSS2, NT5M, NT5C2, PDE8B, FHIT, GUK1, AMPD1, ADCY2, ADCY6, ADCY4, ENTPD8, ENPP3, PDE11A, GMPS, PRPS1L1, POLR2J, ADSS2, DGUOK,
PDE6G, PDE7A, NPR2, ADCY3, GDA, ADCY5, PRIM1, POLA2, POLR2D, POLR2A, ENTPD4, PAICS, PDE9A, PDE3B, ENTPD2, ADSL, ENTPD1, DCK, PDE4C, NPR1, ATIC, AK1, POLR2K, AK2, POLR1A,
ADCY7, AMPD3, POLR1C, POLE2, RRM1, ITPA, GMPR, POLR2G, PDE4B, GUCY1A1, GUCY1B1, NUDT9, ENTPD3, PPAT, ADSS1, ADCY9, POLD1, PDE8A, POLR3A, PDE7B, POLR3G, POLR1H, POLR2E, POLR2F, PFAS,
PDE6D, POLR3GL, POLD2, XDH, ADA, PDE1A, NT5C1A, POLD3, POLR1D, APRT, POLE4, RRM2B, PKLR, PDE4D, PRPS1, NUDT5, NME1, AMPD2, GUCY1A2, AK5, CANT1, POLR2H, POLR3K, POLD4, ALLC,
AK7, GUCY2C, NUDT2, NT5E, POLR3H, POLE3, PDE1C, NME4, NME6, HPRT1, ADCY8, ADK, ADCY1, POLR3B, NME7, IMPDH1, ENPP1, POLR2B, PAPSS1, NT5C1B, POLA1, PDE2A, NME2, ENTPD5, GUCY2F,
GART, NT5C, RRM2, IMPDH2, PRPS2, POLR2L, POLR1B, PNPT1, PRUNE1, POLR2C, PDE6H, PDE10A, PRIM2, RFC5
